Organism: Homo sapiens
Source: Harmonizome dataset DISEASES Text-mining Gene-Disease Association Evidence Scores
Set type: disease
Association: gene-disease associations from automated text-mining of biomedical literature
Measurement: association by text-mining

Genes (36):
CMTM5 CKLF CLDN3 AHRR FH CLDN18 CLDN4 AURKAIP1 ZNF217 GAST SELE ZMPSTE24 PADI4 WFDC2 MUC5B TNFRSF10B TOP3A LGALS7 HPSE ETS1 MSLN DKK1 BIRC5 SYP WRN
SELL CALB2 LGALS3 BRCA1 IGFBP1 LMNA FUT4 LTF CYP21A2 ENO2 PCNA

Gene set: ovarian cystadenoma
